# High Grade Lymphoma (neoplasm)

Organism: Homo sapiens
Source: DisGeNET, curated associations
Class: Neoplastic Process

Associated genes (21):
- BCL2 (BCL2 apoptosis regulator): score 0.39; CTD; 2 papers
- BCL6 (BCL6 transcription repressor): score 0.30; CTD; 1 papers
- BHMT (betaine--homocysteine S-methyltransferase): score 0.30; CTD; 1 papers
- CASP10 (caspase 10): score 0.30; CTD; 0 papers
- CBS (cystathionine beta-synthase): score 0.30; CTD; 1 papers
- CSF2 (colony stimulating factor 2): score 0.30; CTD; 3 papers
- CSF3 (colony stimulating factor 3): score 0.30; CTD; 1 papers
- CYP2E1 (cytochrome P450 family 2 subfamily E member 1): score 0.30; CTD; 1 papers
- EPHX1 (epoxide hydrolase 1): score 0.30; CTD; 1 papers
- FPGS (folylpolyglutamate synthase): score 0.30; CTD; 1 papers
- HLA-DRB1 (major histocompatibility complex, class II, DR beta 1): score 0.30; CTD; 1 papers
- IFNA2 (interferon alpha 2): score 0.30; CTD; 1 papers
- MTHFR (methylenetetrahydrofolate reductase): score 0.30; CTD; 1 papers
- PRF1 (perforin 1): score 0.30; CTD; 0 papers
- SHMT1 (serine hydroxymethyltransferase 1): score 0.30; CTD; 1 papers
- TFRC (transferrin receptor): score 0.30; CTD; 1 papers
- TYMS (thymidylate synthetase): score 0.30; CTD; 1 papers
- RAD54L (RAD54 like): score 0.30; CTD; 0 papers
- BCL10 (BCL10 immune signaling adaptor): score 0.30; CTD; 0 papers
- CHEK2 (checkpoint kinase 2): score 0.30; CTD; 1 papers
- RAD54B (RAD54 homolog B): score 0.30; CTD; 0 papers

UMLS: C0079740
